Organism: Rattus norvegicus
Source: miEAA, GO Annotations indirect mature

microRNAs (1):
rno-miR-1-3p

microRNA set: TPR domain binding (GO:0030911)
